leukocyte adhesion deficiency 3
Xenopus tropicalis, Alliance of Genome Resources disease annotations

A leukocyte adhesion deficiency that is characterized by a defect in beta integrins 1, 2, and 3; which impairs the integrin activation cascade and has material basis in mutation in FERMT3 gene on chromosome 11q12.

Identifier: DOID:0110912
Synonyms: IADD; integrin activation deficiency disease; LAD1V; LAD1 variant; LAD3; leukocyte adhesion deficiency 1 variant
Parent terms: is a leukocyte adhesion deficiency
Evidence codes: IEA electronic annotation

Associated genes (2):
- fermt3 (FERM domain containing kindlin 3): implicated via orthology, IEA based on FERMT3 (Hsa), Fermt3 (Mmu)
- rasgrp2 (RAS guanyl releasing protein 2 (calcium and DAG-regulated)): implicated via orthology, IEA based on Rasgrp2 (Mmu)
